Organism: Homo sapiens
Source: Gene Ontology annotations
Aspect: biological process
Evidence codes: IBA biological aspect of ancestor; IDA direct assay

Genes annotated directly (4):
- JAK2 (Janus kinase 2): involved in, IDA PMID:18692472
- CSF2RB (colony stimulating factor 2 receptor subunit beta): involved in, IDA PMID:18692472; IBA
- CSF2 (colony stimulating factor 2): involved in, IDA PMID:18692472; IDA PMID:9722506
- CSF2RA (colony stimulating factor 2 receptor subunit alpha): involved in, IDA PMID:18692472

Complexes and other annotated entities (1):
- Granulocyte-macrophage colony-stimulating factor-receptor complex: involved in, IDA PMID:18692472

GO term: granulocyte-macrophage colony-stimulating factor signaling pathway
The series of molecular signals initiated by the binding of the cytokine granulocyte macrophage colony-stimulating factor (GM-CSF) to its receptor on the surface of a target cell, and ending with the regulation of a downstream cellular process, e.g. transcription. GM-CSF binds to a heterodimer receptor (CSF2R) consisting of an alpha ligand-binding subunit, and a common beta subunit that is shared with other cytokine receptors.
Identifier: GO:0038157
Synonyms: CSF2 signaling pathway; GM-CSF receptor signaling pathway; GM-CSF signaling pathway; granulocyte-macrophage colony-stimulating factor receptor signaling pathway
Parent terms: is a cytokine-mediated signaling pathway
